Gene set: presumptive dorsal mesoderm
Species: Danio rerio
Database: FishEnrichr library Phenotype GeneRIF Predicted zscore
Set type: genes predicted for the term from their co-expression with genes already linked to it

Genes (56):
ajuba, arf1, boc, ccdc80, cdk2, cemip2, col1a1a, col1a1b, col4a5, col4a6, creb3l2, ctnna1, dlx5a, entpd5a, epcam, ephb4b, fgf3, fgfr1a, foxc1b, fzd7a, fzd7b, gli2b, gpc4, hapln1a, id1,
ihhb, lamb1a, mmp14a, myh9a, ncaph, net1, nog1, pard6gb, pcdh18b, plod1a, rasl11b, ror2, sae1, sdc2, sec31a, selenoh, sema3d, serpinh1b, shhb, smarca4a, smo, sparc, ssrp1a, sulf1, tp63,
vangl2, wls, wnt5b, yap1, ybx1, znf503
